PMC5830721 F5
Homo sapiens, Enrichr library PFOCR Pathways 2023

Study: PMC5830721
Set type: genes read from a pathway figure of a published paper
Resource: https://pfocr.wikipathways.org/

Genes (11):
ALDOA, TEK, TFRC, FRK, STAT3, TLR4, MTOR, KHK, VHL, LDHA, CUL2
